Norovirus Hu/GII/Seoul1367/KOR/2010 major capsid protein
Homo sapiens, Enrichr library Virus-Host PPI P-HIPSTer 2020

Set type: human proteins that interact, or are predicted to interact, with a virus or viral protein
Resource: http://phipster.org/

Genes (40):
- AP2A1 (adaptor related protein complex 2 subunit alpha 1)
- APP (amyloid beta precursor protein)
- ARHGEF4 (Rho guanine nucleotide exchange factor 4)
- ATM (ATM serine/threonine kinase)
- BAG3 (BAG cochaperone 3)
- BRCA1 (BRCA1 DNA repair associated)
- CD8A (CD8 subunit alpha)
- CSNK2A1 (casein kinase 2 alpha 1)
- EP300 (EP300 lysine acetyltransferase)
- EZR (ezrin)
- FLNA (filamin A)
- FN1 (fibronectin 1)
- GAPDH (glyceraldehyde-3-phosphate dehydrogenase)
- GRB2 (growth factor receptor bound protein 2)
- IGSF8 (immunoglobulin superfamily member 8)
- ITGA4 (integrin subunit alpha 4)
- KIR3DS1 (killer cell immunoglobulin like receptor, three Ig domains and short cytoplasmic tail 1)
- LILRB1 (leukocyte immunoglobulin like receptor B1)
- LILRB2 (leukocyte immunoglobulin like receptor B2)
- MSN (moesin)
- NPM1 (nucleophosmin 1)
- PFAS (phosphoribosylformylglycinamidine synthase)
- RAD23B (RAD23 nucleotide excision repair protein B)
- SFN (stratifin)
- SQSTM1 (sequestosome 1)
- SRC (SRC proto-oncogene, non-receptor tyrosine kinase)
- STAT1 (signal transducer and activator of transcription 1)
- STAT3 (signal transducer and activator of transcription 3)
- TARS1 (threonyl-tRNA synthetase 1)
- TERF1 (telomeric repeat binding factor 1)
- TERF2 (telomeric repeat binding factor 2)
- UBC (ubiquitin C)
- UBD (ubiquitin like modifier D)
- VCAM1 (vascular cell adhesion molecule 1)
- YWHAB (tyrosine 3-monooxygenase/tryptophan 5-monooxygenase activation protein beta)
- YWHAE (tyrosine 3-monooxygenase/tryptophan 5-monooxygenase activation protein epsilon)
- YWHAG (tyrosine 3-monooxygenase/tryptophan 5-monooxygenase activation protein gamma)
- YWHAH (tyrosine 3-monooxygenase/tryptophan 5-monooxygenase activation protein eta)
- YWHAQ (tyrosine 3-monooxygenase/tryptophan 5-monooxygenase activation protein theta)
- YWHAZ (tyrosine 3-monooxygenase/tryptophan 5-monooxygenase activation protein zeta)
